Phenotype: decreased protein localization to chromatin at early replication origin
Species: Schizosaccharomyces pombe
Database: PomBase single-locus phenotype annotations
Description: A cell phenotype observed in the vegetative growth phase of the life cycle in which the localization of a protein to chromatin at early replication origins (i.e. origins that normally fire early in S phase) is decreased.
Identifier: FYPO:0007235
Synonyms: decreased protein localisation to chromatin at early replication origin; decreased protein localization to chromatin at early origin; decreased protein localization to early replication origin during vegetative growth; reduced protein localization to chromatin at early replication origin
Parent terms: is a decreased protein localization to chromatin during vegetative growth

Genes whose perturbation gives this phenotype (1):
- rif1 (telomere length regulator Rif1): rif1delta (deletion, Chromatin immunoprecipitation experiment) PMID:22279046
